Organism: Mus musculus
Source: Enrichr library MGI Mammalian Phenotype Level 4 2024
Set type: genes associated with a phenotype
Resource: http://www.informatics.jax.org/

Genes (103):
Acta1, Actn3, Adck2, Ak1, Atp2a1, Atp7b, Atrn, Bace1, C1qtnf9, Cacna1s, Cacnb1, Casq1, Cbl, Chkb, Chrng, Ckm, Clcn1, Cltrn, Col12a1, Col14a1, Col6a3, Cpe, Daam1, Dag1, Dmd,
Dmpk, Dock1, Dst, Dusp6, Dysf, Egln2, Eif3f, Fkbp1a, Foxj3, Fst, Gaa, Gbe1, Hmox2, Hopx, Itga7, Jsrp1, Kdm3a, Kit, Klhl40, Lama2, Large1, Mbnl1, Mettl21c, Micu1, Mlxip,
Mrln, Mstn, Mtm1, Mtmr14, Mtor, Mybpc2, Myod1, Myoz1, Naca, Neb, Nid1, Nos1, Obscn, Oxct1, Pask, Pfkm, Plpp7, Pomgnt1, Ppargc1b, Prmt7, Prnp, Ralgapa1, Rbl1, Ryr1, S100a1,
Cd36, Scn4a, Scn8a, Selenon, Sgca, Sgcd, Slc13a5, Slc2a4, Slc6a8, Smarca2, Spaar, Srl, Sspn, Stim1, Stk11, Sync, Syne1, Synm, Taf7l, Tcap, Tnnt1, Trak1, Trdn, Trim32, Trim72,
Ttn, Vegfa, Zfp106

Gene list: Abnormal Muscle Physiology MP:0002106
